Organism: Xenopus laevis
Source: Alliance of Genome Resources disease annotations (part 1 of 2)
Evidence codes: IEA electronic annotation

Associated genes (469):
- ace.L: implicated via orthology, IEA based on ACE (Hsa)
- acsl3.L: marker via orthology, IEA based on ACSL3 (Hsa) | implicated via orthology, IEA based on ACSL3 (Hsa)
- acsl3.S: marker via orthology, IEA based on ACSL3 (Hsa) | implicated via orthology, IEA based on ACSL3 (Hsa)
- adam28.2.L (ADAM metallopeptidase domain 28, gene 2 L homeolog): implicated via orthology, IEA based on ADAM28 (Hsa)
- adam28.2.S: implicated via orthology, IEA based on ADAM28 (Hsa)
- adipoq.L: implicated via orthology, IEA based on ADIPOQ (Hsa)
- adipoq.S: implicated via orthology, IEA based on ADIPOQ (Hsa)
- adipor1.L: implicated via orthology, IEA based on ADIPOR1 (Hsa)
- adipor1.S: implicated via orthology, IEA based on ADIPOR1 (Hsa)
- adipor2.L: implicated via orthology, IEA based on ADIPOR2 (Hsa)
- adipor2.S: implicated via orthology, IEA based on ADIPOR2 (Hsa)
- adm.L: implicated via orthology, IEA based on ADM (Hsa)
- adm.S: implicated via orthology, IEA based on ADM (Hsa)
- adsl.L: marker via orthology, IEA based on ADSL (Hsa)
- adsl.S: marker via orthology, IEA based on ADSL (Hsa)
- agr2.L: marker via orthology, IEA based on AGR2 (Hsa)
- agr2.S: marker via orthology, IEA based on AGR2 (Hsa)
- agt.L: implicated via orthology, IEA based on AGT (Hsa)
- agt.S: implicated via orthology, IEA based on AGT (Hsa)
- agtr1.L: implicated via orthology, IEA based on AGTR1 (Hsa)
- agtr1.S: implicated via orthology, IEA based on AGTR1 (Hsa)
- aif1l.L: marker via orthology, IEA based on AIF1L (Hsa)
- aif1l.S: marker via orthology, IEA based on AIF1L (Hsa)
- akr1a1.L: marker via orthology, IEA based on AKR1A1 (Hsa)
- akr1a1.S: marker via orthology, IEA based on AKR1A1 (Hsa)
- akt1.L: implicated via orthology, IEA based on AKT1 (Hsa)
- akt1.S: implicated via orthology, IEA based on AKT1 (Hsa)
- alox5ap.L: implicated via orthology, IEA based on ALOX5AP (Hsa)
- alox5ap.S: implicated via orthology, IEA based on ALOX5AP (Hsa)
- amh.L: marker via orthology, IEA based on AMH (Hsa)
- amh.S: marker via orthology, IEA based on AMH (Hsa)
- antxr1.L: marker via orthology, IEA based on ANTXR1 (Hsa)
- antxr1.S: marker via orthology, IEA based on ANTXR1 (Hsa)
- anxa7.L: marker via orthology, IEA based on ANXA7 (Hsa)
- anxa7.S: marker via orthology, IEA based on ANXA7 (Hsa)
- apex1.L: implicated via orthology, IEA based on APEX1 (Hsa)
- apex1.S: implicated via orthology, IEA based on APEX1 (Hsa)
- apoe.L: implicated via orthology, IEA based on APOE (Hsa)
- apoe.S: implicated via orthology, IEA based on APOE (Hsa)
- areg.L: implicated via orthology, IEA based on AREG (Hsa)
- areg.S: implicated via orthology, IEA based on AREG (Hsa)
- arid1a.L: implicated via orthology, IEA based on ARID1A (Hsa)
- arid1a.S: implicated via orthology, IEA based on ARID1A (Hsa)
- asf1b.L: marker via orthology, IEA based on ASF1B (Hsa)
- asf1b.S: marker via orthology, IEA based on ASF1B (Hsa)
- atm.L: implicated via orthology, IEA based on ATM (Hsa)
- aurka.L: implicated via orthology, IEA based on AURKA (Hsa)
- aurka.S: implicated via orthology, IEA based on AURKA (Hsa)
- bag1.L: marker via orthology, IEA based on BAG1 (Hsa)
- bard1.L (BRCA1 associated RING domain 1 L homeolog): implicated via orthology, IEA based on BARD1 (Hsa) | marker via orthology, IEA based on BARD1 (Hsa)
- bax.L: marker via orthology, IEA based on BAX (Hsa)
- bax.S: marker via orthology, IEA based on BAX (Hsa)
- bcar1.L: marker via orthology, IEA based on BCAR1 (Hsa)
- bcar1.S: marker via orthology, IEA based on BCAR1 (Hsa)
- bcas2.L: implicated via orthology, IEA based on BCAS2 (Hsa)
- bcas3.L: marker via orthology, IEA based on BCAS3 (Hsa)
- bcas3.S: marker via orthology, IEA based on BCAS3 (Hsa)
- becn1.L: marker via orthology, IEA based on BECN1 (Hsa)
- birc2.L: implicated via orthology, IEA based on BIRC2 (Hsa)
- birc2.S: implicated via orthology, IEA based on BIRC2 (Hsa)
- bmp4.L: marker via orthology, IEA based on BMP4 (Hsa)
- bmp4.S: marker via orthology, IEA based on BMP4 (Hsa)
- bmp6.L: marker via orthology, IEA based on BMP6 (Hsa)
- bmp6.S (bone morphogenetic protein 6 S homeolog): marker via orthology, IEA based on BMP6 (Hsa)
- bmp7.2.L: marker via orthology, IEA based on BMP7 (Hsa)
- bmp7.2.S: marker via orthology, IEA based on BMP7 (Hsa)
- bmp7.L: marker via orthology, IEA based on BMP7 (Hsa)
- bmp7.S: marker via orthology, IEA based on BMP7 (Hsa)
- brca1.L: implicated via orthology, IEA based on BRCA1 (Hsa)
- brca2.L: implicated via orthology, IEA based on BRCA2 (Hsa)
- brip1.L: implicated via orthology, IEA based on BRIP1 (Hsa)
- btg2.S: marker via orthology, IEA based on BTG2 (Hsa)
- casp3.2.L: marker via orthology, IEA based on CASP3 (Hsa)
- casp3.2.S: marker via orthology, IEA based on CASP3 (Hsa)
- casp3.L: marker via orthology, IEA based on CASP3 (Hsa)
- casp7.L: implicated via orthology, IEA based on CASP7 (Hsa)
- casp7.S: implicated via orthology, IEA based on CASP7 (Hsa)
- casp8.L: implicated via orthology, IEA based on CASP8 (Hsa)
- casp9.S: marker via orthology, IEA based on CASP9 (Hsa)
- cav1.L: implicated via orthology, IEA based on CAV1 (Hsa) | marker via orthology, IEA based on CAV1 (Hsa)
- cav1.S: marker via orthology, IEA based on CAV1 (Hsa) | implicated via orthology, IEA based on CAV1 (Hsa)
- cbx7.L: implicated via orthology, IEA based on CBX7 (Hsa)
- cbx7.S (chromobox 7 S homeolog): implicated via orthology, IEA based on CBX7 (Hsa)
- ccnb1.2.L (cyclin B1 gene 2 L homeolog): implicated via orthology, IEA based on CCNB1 (Hsa) | marker via orthology, IEA based on CCNB1 (Hsa)
- ccnb1.2.S: marker via orthology, IEA based on CCNB1 (Hsa) | implicated via orthology, IEA based on CCNB1 (Hsa)
- ccnb1.L: marker via orthology, IEA based on CCNB1 (Hsa) | implicated via orthology, IEA based on CCNB1 (Hsa)
- ccnb1.S: implicated via orthology, IEA based on CCNB1 (Hsa) | marker via orthology, IEA based on CCNB1 (Hsa)
- ccnd2.L: implicated via orthology, IEA based on CCND2 (Hsa)
- ccnd2.S: implicated via orthology, IEA based on CCND2 (Hsa)
- ccne1.L: marker via orthology, IEA based on CCNE1 (Hsa)
- ccne1.S: marker via orthology, IEA based on CCNE1 (Hsa)
- cdc25c.L: marker via orthology, IEA based on CDC25C (Hsa)
- cdc25c.S: marker via orthology, IEA based on CDC25C (Hsa)
- cdh1.L (cadherin 1, type 1 L homeolog): implicated via orthology, IEA based on CDH1 (Hsa)
- cdh1.S: implicated via orthology, IEA based on CDH1 (Hsa)
- cdh13.L: implicated via orthology, IEA based on CDH13 (Hsa)
- cdh13.S: implicated via orthology, IEA based on CDH13 (Hsa)
- cdk1.L: implicated via orthology, IEA based on CDK1 (Hsa) | marker via orthology, IEA based on CDK1 (Hsa)
- cdk1.S: implicated via orthology, IEA based on CDK1 (Hsa) | marker via orthology, IEA based on CDK1 (Hsa)
- cdk13.L: marker via orthology, IEA based on CDK13 (Hsa)
- cdk2.L (cyclin-dependent kinase 2 L homeolog): marker via orthology, IEA based on CDK2 (Hsa)
- cdk2.S: marker via orthology, IEA based on CDK2 (Hsa)
- cdk4.S: marker via orthology, IEA based on CDK4 (Hsa)
- cfb.L: marker via orthology, IEA based on CFB (Hsa)
- cfb.S (complement factor B S homeolog): marker via orthology, IEA based on CFB (Hsa)
- cga.L: marker via orthology, IEA based on CGA (Hsa)
- cga.S: marker via orthology, IEA based on CGA (Hsa)
- chek2.L: implicated via orthology, IEA based on CHEK2 (Hsa)
- clu.L (clusterin L homeolog): implicated via orthology, IEA based on CLU (Hsa)
- comt.2.S: implicated via orthology, IEA based on COMT (Hsa) | marker via orthology, IEA based on COMT (Hsa)
- comt.L: implicated via orthology, IEA based on COMT (Hsa) | marker via orthology, IEA based on COMT (Hsa)
- comt.S (catechol-O-methyltransferase S homeolog): implicated via orthology, IEA based on COMT (Hsa) | marker via orthology, IEA based on COMT (Hsa)
- crp.2.L: marker via orthology, IEA based on CRP (Hsa)
- crp.2.S: marker via orthology, IEA based on CRP (Hsa)
- crp.4.L: marker via orthology, IEA based on CRP (Hsa)
- crp.L: marker via orthology, IEA based on CRP (Hsa)
- csf1.S: marker via orthology, IEA based on CSF1 (Hsa)
- csnk2a1.L: marker via orthology, IEA based on CSNK2A1 (Hsa)
- csnk2a1.S: marker via orthology, IEA based on CSNK2A1 (Hsa)
- ctcf.L: marker via orthology, IEA based on CTCF (Hsa)
- ctcf.S: marker via orthology, IEA based on CTCF (Hsa)
- ctla4.L: implicated via orthology, IEA based on CTLA4 (Hsa)
- ctla4.S (cytotoxic T-lymphocyte associated protein 4 S homeolog): implicated via orthology, IEA based on CTLA4 (Hsa)
- ctsb.L: marker via orthology, IEA based on CTSB (Hsa)
- ctsb.S: marker via orthology, IEA based on CTSB (Hsa)
- ctsd.S: implicated via orthology, IEA based on CTSD (Hsa)
- cyb5r3.L: implicated via orthology, IEA based on CYB5R3 (Hsa)
- cyb5r3.S: implicated via orthology, IEA based on CYB5R3 (Hsa)
- cyp17a1.L: implicated via orthology, IEA based on CYP17A1 (Hsa)
- cyp19a1.L: implicated via orthology, IEA based on CYP19A1 (Hsa)
- cyp1a1.L: implicated via orthology, IEA based on CYP1A1 (Hsa)
- cyp1a1.S: implicated via orthology, IEA based on CYP1A1 (Hsa)
- cyp1b1.L: implicated via orthology, IEA based on CYP1B1 (Hsa)
- cyp1b1.S: implicated via orthology, IEA based on CYP1B1 (Hsa)
- cyp3a4.2.L: implicated via orthology, IEA based on CYP3A4 (Hsa)
- cyp3a4.L: implicated via orthology, IEA based on CYP3A4 (Hsa)
- ddr1.L: marker via orthology, IEA based on DDR1 (Hsa)
- ddr1.S: marker via orthology, IEA based on DDR1 (Hsa)
- dll4.L: marker via orthology, IEA based on DLL4 (Hsa)
- dll4.S: marker via orthology, IEA based on DLL4 (Hsa)
- dmtf1.L: implicated via orthology, IEA based on DMTF1 (Hsa)
- dmtf1.S (cyclin D binding myb like transcription factor 1 S homeolog): implicated via orthology, IEA based on DMTF1 (Hsa)
- dusp1.L: marker via orthology, IEA based on DUSP1 (Hsa) | implicated via orthology, IEA based on DUSP1 (Hsa)
- dusp1.S: implicated via orthology, IEA based on DUSP1 (Hsa) | marker via orthology, IEA based on DUSP1 (Hsa)
- dusp6.L: marker via orthology, IEA based on DUSP6 (Hsa)
- dusp6.S: marker via orthology, IEA based on DUSP6 (Hsa)
- ebag9.L (estrogen receptor binding site associated, antigen, 9 L homeolog): implicated via orthology, IEA based on EBAG9 (Hsa)
- ebag9.S: implicated via orthology, IEA based on EBAG9 (Hsa)
- egfr.L: marker via orthology, IEA based on EGFR (Hsa)
- egfr.S: marker via orthology, IEA based on EGFR (Hsa)
- egr1.L: marker via orthology, IEA based on EGR1 (Hsa)
- egr1.S: marker via orthology, IEA based on EGR1 (Hsa)
- eif3h.L: implicated via orthology, IEA based on EIF3H (Hsa)
- eif3h.S: implicated via orthology, IEA based on EIF3H (Hsa)
- eng.L: implicated via orthology, IEA based on ENG (Hsa)
- eng.S: implicated via orthology, IEA based on ENG (Hsa)
- enpp2.L: implicated via orthology, IEA based on ENPP2 (Hsa)
- enpp2.S: implicated via orthology, IEA based on ENPP2 (Hsa)
- epo.L (erythropoietin L homeolog): marker via orthology, IEA based on EPO (Hsa)
- epo.S: marker via orthology, IEA based on EPO (Hsa)
- epor.L: marker via orthology, IEA based on EPOR (Hsa)
- erbb2.L: implicated via orthology, IEA based on ERBB2 (Hsa)
- erbb2.S: implicated via orthology, IEA based on ERBB2 (Hsa)
- ercc1.L: implicated via orthology, IEA based on ERCC1 (Hsa)
- ercc2.L: implicated via orthology, IEA based on ERCC2 (Hsa)
- esr1.L: implicated via orthology, IEA based on ESR1 (Hsa) | marker via orthology, IEA based on ESR1 (Hsa)
- esr1.S: implicated via orthology, IEA based on ESR1 (Hsa) | marker via orthology, IEA based on ESR1 (Hsa)
- esr2.L: implicated via orthology, IEA based on ESR2 (Hsa)
- f10.L: implicated via orthology, IEA based on F10 (Hsa)
- f5.L: implicated via orthology, IEA based on F5 (Hsa)
- f7.S: marker via orthology, IEA based on F7 (Hsa)
- fanca.L: implicated via orthology, IEA based on FANCA (Hsa)
- fancc.L: implicated via orthology, IEA based on FANCC (Hsa)
- fancd2.L: marker via orthology, IEA based on FANCD2 (Hsa)
- fas.S: implicated via orthology, IEA based on FAS (Hsa)
- fen1.L (flap structure-specific endonuclease 1 L homeolog): marker via orthology, IEA based on FEN1 (Hsa)
- fen1.S: marker via orthology, IEA based on FEN1 (Hsa)
- fgf2.L: marker via orthology, IEA based on FGF2 (Hsa)
- fgf2.S: marker via orthology, IEA based on FGF2 (Hsa)
- fgf8.L: marker via orthology, IEA based on FGF8 (Hsa)
- fgf8.S: marker via orthology, IEA based on FGF8 (Hsa)
- fgfr2.L: implicated via orthology, IEA based on FGFR2 (Hsa)
- fgfr2.S: implicated via orthology, IEA based on FGFR2 (Hsa)
- fgfr3.L: marker via orthology, IEA based on FGFR3 (Hsa)
- fgfr3.S: marker via orthology, IEA based on FGFR3 (Hsa)
- foxa1.L: implicated via orthology, IEA based on FOXA1 (Hsa)
- foxa1.S: implicated via orthology, IEA based on FOXA1 (Hsa)
- fubp1.L: marker via orthology, IEA based on FUBP1 (Hsa)
- fubp1.S: marker via orthology, IEA based on FUBP1 (Hsa)
- ghr.L: marker via orthology, IEA based on GHR (Hsa)
- ghr.S: marker via orthology, IEA based on GHR (Hsa)
- ghrh.L: marker via orthology, IEA based on GHRH (Hsa)
- gnrh1.L: implicated via orthology, IEA based on GNRH1 (Hsa)
- gpx1.L: implicated via orthology, IEA based on GPX1 (Hsa)
- gpx1.S: implicated via orthology, IEA based on GPX1 (Hsa)
- grb2.L: implicated via orthology, IEA based on GRB2 (Hsa)
- grb2.S (growth factor receptor bound protein 2 S homeolog): implicated via orthology, IEA based on GRB2 (Hsa)
- gstm1.S: implicated via orthology, IEA based on GSTM1 (Hsa)
- gstp1.L: implicated via orthology, IEA based on GSTP1 (Hsa)
- gstt1.L: implicated via orthology, IEA based on GSTT1 (Hsa)
- hmmr.L: implicated via orthology, IEA based on HMMR (Hsa)
- ifng.L: implicated via orthology, IEA based on IFNG (Hsa)
- ifng.S: implicated via orthology, IEA based on IFNG (Hsa)
- igf1r.L: implicated via orthology, IEA based on IGF1R (Hsa)
- igf1r.S: implicated via orthology, IEA based on IGF1R (Hsa)
- igf2.L (insulin like growth factor 2 L homeolog): marker via orthology, IEA based on IGF2 (Hsa)
- igf2.S: marker via orthology, IEA based on IGF2 (Hsa)
- igfbp1.L: marker via orthology, IEA based on IGFBP1 (Hsa)
- igfbp1.S: marker via orthology, IEA based on IGFBP1 (Hsa)
- ikbkb.L: implicated via orthology, IEA based on IKBKB (Hsa)
- il13ra2.L: implicated via orthology, IEA based on IL13RA2 (Hsa)
- il13ra2.S: implicated via orthology, IEA based on IL13RA2 (Hsa)
- il18.L: marker via orthology, IEA based on IL18 (Hsa)
- il18.S (interleukin 18 gene 1 S homeolog): marker via orthology, IEA based on IL18 (Hsa)
- il1b.L: implicated via orthology, IEA based on IL1B (Hsa)
- il1b.S: implicated via orthology, IEA based on IL1B (Hsa)
- il6.L: implicated via orthology, IEA based on IL6 (Hsa)
- il6.S: implicated via orthology, IEA based on IL6 (Hsa)
- insr.L: marker via orthology, IEA based on INSR (Hsa)
- insr.S (insulin receptor S homeolog): marker via orthology, IEA based on INSR (Hsa)
- itga1.L: marker via orthology, IEA based on ITGA1 (Hsa)
- itga1.S: marker via orthology, IEA based on ITGA1 (Hsa)
- jun.L: marker via orthology, IEA based on JUN (Hsa)
- jun.S (jun proto-oncogene S homeolog): marker via orthology, IEA based on JUN (Hsa)
- kat2b.L: marker via orthology, IEA based on KAT2B (Hsa)
- kat2b.S: marker via orthology, IEA based on KAT2B (Hsa)
- kat5.L: marker via orthology, IEA based on KAT5 (Hsa)
- kat7.L (lysine acetyltransferase 7 L homeolog): marker via orthology, IEA based on KAT7 (Hsa)
- kat7.S: marker via orthology, IEA based on KAT7 (Hsa)
- kat8.L: marker via orthology, IEA based on KAT8 (Hsa)
- kdm1a.L: marker via orthology, IEA based on KDM1A (Hsa)
- kdm1a.S: marker via orthology, IEA based on KDM1A (Hsa)
- kdm3b.L (lysine (K)-specific demethylase 3B L homeolog): marker via orthology, IEA based on KDM3B (Hsa)
- kdm3b.S: marker via orthology, IEA based on KDM3B (Hsa)
- kdm4a.L: marker via orthology, IEA based on KDM4A (Hsa)
- kdm4a.S: marker via orthology, IEA based on KDM4A (Hsa)
- kdm4b.L: implicated via orthology, IEA based on KDM4B (Hsa) | marker via orthology, IEA based on KDM4B (Hsa)
- kdm4c.L: implicated via orthology, IEA based on KDM4C (Hsa)
- kdm4c.S: implicated via orthology, IEA based on KDM4C (Hsa)
- kdm5a.L: marker via orthology, IEA based on KDM5A (Hsa)
- kdm5a.S: marker via orthology, IEA based on KDM5A (Hsa)
- kdm5b.L: implicated via orthology, IEA based on KDM5B (Hsa)
- kdm5b.S: implicated via orthology, IEA based on KDM5B (Hsa)
- kdm5c.L (lysine demethylase 5C L homeolog): marker via orthology, IEA based on KDM5C (Hsa)
- kdm5c.S: marker via orthology, IEA based on KDM5C (Hsa)
- kdm6a.L: marker via orthology, IEA based on KDM6A (Hsa)
- kdm6a.S (lysine demethylase 6A S homeolog): marker via orthology, IEA based on KDM6A (Hsa)
- kdm8.L: marker via orthology, IEA based on KDM8 (Hsa)
- kdr.L (kinase insert domain receptor L homeolog): marker via orthology, IEA based on KDR (Hsa)
- kdr.S (kinase insert domain receptor S homeolog): marker via orthology, IEA based on KDR (Hsa)
- kiss1r.L: marker via orthology, IEA based on KISS1R (Hsa)
- kiss1r.S: marker via orthology, IEA based on KISS1R (Hsa)
- kmt2b.L: marker via orthology, IEA based on KMT2B (Hsa)
- kmt2b.S (lysine methyltransferase 2B S homeolog): marker via orthology, IEA based on KMT2B (Hsa)

Disease: breast cancer
An organ system cancer that originates in the mammary gland.
Identifier: DOID:1612
Synonyms: BRCATA; breast malignant neoplasms; breast malignant tumor; breast malignant tumors; cancer of breast; malignant neoplasm breast
Parent terms: is a organ system cancer; is a Breast Neoplasms
Child terms with annotated genes: female breast cancer (13); HER2 negative breast cancer (8); hormone receptor-positive breast cancer (6); hormone receptor-negative breast cancer (10); male breast cancer (3); breast sarcoma (6); breast carcinoma (330); hereditary breast ovarian cancer syndrome (6)
